# Omeprazole Action Pathway

Organism: Homo sapiens
Source: PathWhiz, Enrichment Map gene sets

Genes (10):
- GAST (gastrin)
- CHRM3 (cholinergic receptor muscarinic 3)
- SST (somatostatin)
- CCKBR (cholecystokinin B receptor)
- CLIC2 (CLIC family member 2)
- HRH2 (histamine receptor H2)
- SSTR4 (somatostatin receptor 4)
- CA1 (carbonic anhydrase 1)
- ATP4A (ATPase H+/K+ transporting subunit alpha)
- ATP4B (ATPase H+/K+ transporting subunit beta)

Identifier: PW000316
